Organism: Canis lupus familiaris
Source: Gene Ontology annotations
Aspect: biological process
Evidence codes: IEA electronic annotation; ISS sequence or structural similarity

Genes annotated directly (1):
- SOX9 (SRY-box transcription factor 9): involved in, ISS

Genes annotated directly: involved in, IEA (7):
HOXA1 MYO3B NECTIN3 NEUROG1 POU3F4 TBX2 TIFAB

GO term: cochlea morphogenesis
The process in which the cochlea is generated and organized.
Identifier: GO:0090103
Parent terms: is a embryonic morphogenesis; part of inner ear morphogenesis; part of cochlea development
